enlarged pituitary gland
Mus musculus (genes given as human orthologs), Harmonizome dataset MPO Gene-Phenotype Associations

An abnormally increased size of the pituitary gland. (Human Phenotype Ontology, HP_0012505)

Link: http://www.informatics.jax.org/searches/Phat.cgi?id=MP:0000636
Set type: phenotype
Association: gene-phenotype associations from phenotyping studies of knockout mice
Measurement: association by various assays depending on phenotype

Genes (11):
- CACNB4 (calcium voltage-gated channel auxiliary subunit beta 4)
- CDKN1B (cyclin dependent kinase inhibitor 1B)
- CDKN2C (cyclin dependent kinase inhibitor 2C)
- CYP11B2 (cytochrome P450 family 11 subfamily B member 2)
- DRD2 (dopamine receptor D2)
- MEN1 (menin 1)
- PRL (prolactin)
- TCF7L2 (transcription factor 7 like 2)
- THRB (thyroid hormone receptor beta)
- TLE5 (TLE family member 5, transcriptional modulator)
- WWOX (WW domain containing oxidoreductase)
